Phenotype: Necrotizing enterocolitis
Species: Homo sapiens
Database: Human Phenotype Ontology gene annotations
Description: Inflammation of the intestine leading to bacterial invasion causing cellular damage and death which causes necrosis of the colon and intestine.
Identifier: HP:0033165
Parent terms: is a Enterocolitis

Genes with this phenotype in their diseases (7):
- PIGY (phosphatidylinositol glycan anchor biosynthesis class Y): hyperphosphatasia with impaired intellectual development syndrome 6 (OMIM:616809, 1/2)
- MMADHC (metabolism of cobalamin associated D): methylmalonic acidemia cblD type (OMIM:620953, 1/1)
- ACADVL (acyl-CoA dehydrogenase very long chain): very long chain acyl-CoA dehydrogenase deficiency (OMIM:201475, 1/3)
- FCN3 (ficolin 3): immunodeficiency due to ficolin3 deficiency (OMIM:613860, 2/2)
- MYH11 (myosin heavy chain 11): visceral myopathy 2 (OMIM:619350, 1/8)
- FH (fumarate hydratase): fumaric aciduria (OMIM:606812, 1/2)
- DEF6 (DEF6 guanine nucleotide exchange factor): immunodeficiency 87 and autoimmunity (OMIM:619573, 1/3)
